# PMC10327028-media-1.pdf-0-ASCL1 ASCL1

Organism: Homo sapiens
Source: Enrichr library Rummagene transcription factors
Set type: gene sets mined from supplementary tables of open-access papers
Resource: https://rummagene.com/

Genes (10):
- ARX (aristaless related homeobox)
- DLX1 (distal-less homeobox 1)
- DLX5 (distal-less homeobox 5)
- GSX2 (GS homeobox 2)
- LHX6 (LIM homeobox 6)
- NKX2-1 (NK2 homeobox 1)
- NR2F1 (nuclear receptor subfamily 2 group F member 1)
- OTX2 (orthodenticle homeobox 2)
- PBX1 (PBX homeobox 1)
- SP9 (Sp9 transcription factor)

Study: PMC10327028
